Chromosome 14
Gallus gallus, miEAA, miRBase Chromosomes mature

microRNAs (33):
gga-miR-1551-5p, gga-miR-1588, gga-miR-193b-3p, gga-miR-1551-3p, gga-miR-1715-5p, gga-miR-1786, gga-miR-7471-5p, gga-miR-1615, gga-miR-365b-5p, gga-miR-33-2-5p, gga-miR-12225-5p, gga-miR-7471-3p, gga-miR-6643-5p, gga-miR-1781-3p, gga-miR-1554, gga-miR-3533, gga-miR-193b-5p, gga-miR-1564-5p, gga-miR-12225-3p, gga-miR-2129, gga-miR-1682, gga-miR-1781-5p, gga-miR-12224-3p, gga-miR-1715-3p, gga-miR-1564-3p,
gga-miR-365-1-5p, gga-miR-365-3p, gga-miR-6548-5p, gga-miR-1644, gga-miR-1763, gga-miR-12224-5p, gga-miR-6548-3p, gga-miR-6686-3p
